Compound: RO4944065-000
Species: Homo sapiens
Database: Probes & Drugs

Targets (6):
- MAPK10 (mitogen-activated protein kinase 10): inhibitor; biochemical pActivity 6.28
- MAPK14 (mitogen-activated protein kinase 14): inhibitor; biochemical pActivity 5.8
- MAPK9 (mitogen-activated protein kinase 9): inhibitor; biochemical pActivity 6.14
- MAPKAPK2 (MAPK activated protein kinase 2): inhibitor; biochemical pActivity 5.91
- NLK (nemo like kinase): inhibitor; biochemical pActivity 5.73
- NQO1 (NAD(P)H quinone dehydrogenase 1): inhibitor; biochemical pActivity 5.77
